Set: CLU
Species: Homo sapiens
Database: Enrichr library BioPlex 2017
Set type: proteins that physically interact with the named protein or belong to its complex
Resource: http://bioplex.hms.harvard.edu/

Genes (32):
- ZNG1C (Zn regulated GTPase metalloprotein activator 1C)
- ITGA8 (integrin subunit alpha 8)
- PCYOX1 (prenylcysteine oxidase 1)
- EDEM2 (ER degradation enhancing alpha-mannosidase like protein 2)
- DHX57 (DExH-box helicase 57)
- DDX31 (DEAD-box helicase 31)
- FBXO27 (F-box protein 27)
- TOR1A (torsin family 1 member A)
- TXNDC11 (thioredoxin domain containing 11)
- MANEA (mannosidase endo-alpha)
- GARRE1 (granule associated Rac and RHOG effector 1)
- NLGN2 (neuroligin 2)
- SDK2 (sidekick cell adhesion molecule 2)
- GNB2 (G protein subunit beta 2)
- INTS5 (integrator complex subunit 5)
- OCIAD1 (OCIA domain containing 1)
- MTMR9 (myotubularin related protein 9)
- RPE (ribulose-5-phosphate-3-epimerase)
- ATP2B2 (ATPase plasma membrane Ca2+ transporting 2)
- FAT4 (FAT atypical cadherin 4)
- PCYOX1L (prenylcysteine oxidase 1 like)
- HLA-DPA1 (major histocompatibility complex, class II, DP alpha 1)
- TNFSF9 (TNF superfamily member 9)
- MAN1A1 (mannosidase alpha class 1A member 1)
- MAN1A2 (mannosidase alpha class 1A member 2)
- PTPRS (protein tyrosine phosphatase receptor type S)
- PTPRF (protein tyrosine phosphatase receptor type F)
- ARHGAP36 (Rho GTPase activating protein 36)
- LMAN2L (lectin, mannose binding 2 like)
- CELSR1 (cadherin EGF LAG seven-pass G-type receptor 1)
- EXTL2 (exostosin like glycosyltransferase 2)
- ODZ3
